MCM5 (Homo sapiens): relations recorded in curated interaction databases

MCM5 interacts with AARSD1 (IntAct) [PMID 25036637]; ACTB (HPRD) [PMID 16212417]; ACTBL2 (BioGRID) [PMID 25963833]; ACTN1 (BioGRID) [PMID 25963833, 35831314]; ACTN4 (HPRD) [PMID 16212417]; ADAMTS6 (BIND) [PMID 16109380]; AHCY (IntAct) [PMID 28877994]; AIRE (BioGRID) [PMID 20085707]; AKAP11 (BioGRID) [PMID 33961781]; AKT1S1 (BIND) [PMID 16109380]; ALB (HPRD) [PMID 16212417]; AMER1 (BioGRID) [PMID 33961781]; ANKRD55 (BioGRID) [PMID 31620119]; ANXA2 (BioGRID) [PMID 25963833]; APC (BIND/IntAct) [PMID 16109380, 16212417]; APC2 (HPRD) [PMID 16212417]; APEX1 (IntAct) [PMID 20808282]; API5 (BioGRID) [PMID 26344197]; APP (BioGRID) [PMID 21832049]; AR (BioGRID) [PMID 35785414]; ARHGAP24 (BioGRID) [PMID 36168627]; ARHGAP29 (BioGRID) [PMID 32203420]; ARHGAP36 (IntAct/BioGRID) [PMID 32203420]; ARHGEF1 (BioGRID) [PMID 35831314]; ASF1B (BioGRID) [PMID 26527279].
MCM5 interacts with ATG16L1 (BioGRID) [PMID 30196744]; ATG2B (BioGRID) [PMID 33961781]; ATP5F1A (BioGRID) [PMID 25963833]; ATP5PO (BioGRID) [PMID 25963833]; ATRIP (BioGRID) [PMID 29442041]; AZGP1 (BioGRID) [PMID 25963833]; BAG2 (IntAct) [PMID 25036637]; BAG3 (BioGRID) [PMID 23824909]; BAP1 (BioGRID) [PMID 35446349]; BAX (BIND) [PMID 16109380]; BBC3 (BIND) [PMID 16109380]; BCAS2 (BioGRID) [PMID 26344197]; BIRC3 (BioGRID) [PMID 30948266]; BLVRB (BIND) [PMID 16109380]; BNIP1 (BIND) [PMID 16109380]; BRCA1 (BioGRID) [PMID 26831064]; BRD4 (BioGRID) [PMID 31239290, 32416067]; BRD8 (BIND) [PMID 16109380]; C1QTNF2 (BIND/IntAct/BioGRID) [PMID 16109380, 26186194, 28514442, 33961781]; CACYBP (IntAct) [PMID 25036637]; CALML5 (BioGRID) [PMID 25963833]; CAMK2A (BIND) [PMID 16109380]; CAMK2B (BioGRID) [PMID 33961781]; CAMK2D (BioGRID) [PMID 33961781]; CAMK2G (BioGRID) [PMID 33961781].
MCM5 interacts with CAMK4 (IntAct/BioGRID) [PMID 32707033]; CAP1 (BioGRID) [PMID 22863883]; CAPZA1 (HPRD) [PMID 16212417]; CAPZA2 (HPRD) [PMID 16212417]; CCDC8 (BioGRID) [PMID 24711643]; CCNB1 (BIND) [PMID 16109380]; CCNF (BioGRID) [PMID 33729478]; CCNO (BIND) [PMID 16109380]; CD209 (BIND) [PMID 16109380]; CD81 (BioGRID) [PMID 23463506]; CDC42EP5 (BIND) [PMID 16109380]; CDC45 (DIP/BioGRID) [PMID 21149733, 23364835]; CDC5L (BIND/BioGRID/HPRD) [PMID 15232106, 20467437]; CDC6 (BioGRID) [PMID 23405012]; CDC7 (BioGRID) [PMID 12614612]; CDK7 (BIND) [PMID 16109380]; CDKN2A (BIND/IntAct/BioGRID/HPRD) [PMID 15232106]; CEBPA (BioGRID) [PMID 18239623]; CEBPB (BioGRID) [PMID 35831314]; CELSR2 (BioGRID) [PMID 33961781]; CEP19 (BioGRID) [PMID 33961781]; CFH (BioGRID) [PMID 34943047]; CFL1 (BioGRID) [PMID 25963833]; CFL2 (BioGRID) [PMID 25963833]; CFTR (IntAct) [PMID 29924966, 36012204].
MCM5 interacts with CHD3 (BioGRID) [PMID 28977666]; CHEK1 (BioGRID) [PMID 25049228]; CHEK2 (IntAct/BioGRID) [PMID 23178491]; CHMP4B (BioGRID) [PMID 31586073]; CIAO1 (IntAct/BioGRID) [PMID 17353931]; CIT (BioGRID) [PMID 31586073]; CKAP5 (BioGRID) [PMID 35831314]; CLPP (BioGRID) [PMID 32628020]; CLTC (BioGRID) [PMID 35831314]; CLUH (BioGRID) [PMID 35831314]; CNOT3 (BIND) [PMID 16109380]; COP1 (BioGRID) [PMID 37689310]; COPE (BioGRID) [PMID 26344197]; CRY2 (BioGRID) [PMID 25756610]; CSF2 (BIND) [PMID 16109380]; CTNNB1 (BioGRID/HPRD) [PMID 16212417, 27684187]; CTPS2 (BioGRID) [PMID 35831314]; CTTN (IntAct) [PMID 28877994]; CUL3 (BioGRID) [PMID 35563538]; CYLD (BioGRID) [PMID 27591049]; CYTH2 (BIND) [PMID 16109380]; DBN1 (BioGRID) [PMID 25963833]; DCAF13 (BioGRID) [PMID 33961781]; DCD (BioGRID) [PMID 25963833]; DDB1 (BioGRID) [PMID 26344197].
MCM5 interacts with DDRGK1 (BioGRID) [PMID 32807901]; DDX17 (BioGRID) [PMID 25963833]; DDX21 (BioGRID) [PMID 25963833]; DDX27 (BioGRID) [PMID 25963833]; DDX5 (BioGRID) [PMID 25963833]; DHX15 (BioGRID) [PMID 25963833]; DHX9 (BioGRID) [PMID 25963833]; DICER1 (BioGRID) [PMID 33961781]; DONSON (IntAct) [PMID 32769987]; DPP9 (BIND) [PMID 16109380]; DSC1 (BioGRID) [PMID 25963833]; DSG1 (BioGRID) [PMID 25963833]; DSP (BioGRID) [PMID 25963833]; DUSP1 (BIND) [PMID 16109380]; DVL2 (BioGRID) [PMID 36398662]; E2F1 (BIND) [PMID 12808131]; EEF1A1 (IntAct/BioGRID) [PMID 20808282, 25963833]; EEF1A2 (BioGRID) [PMID 25963833]; EEF2 (IntAct) [PMID 20808282]; EFTUD2 (BioGRID) [PMID 28515276]; EGFR (IntAct) [PMID 23764002]; EGLN3 (BioGRID) [PMID 26972000]; EGR1 (BIND) [PMID 16109380]; EIF4B (BioGRID) [PMID 35831314]; ENO1 (BioGRID) [PMID 25963833].
MCM5 interacts with EP300 (IntAct/BioGRID) [PMID 20808282, 30110629, 33742100]; ERCC1 (BIND) [PMID 16109380]; ERCC2 (BIND) [PMID 16109380]; ERCC8 (BIND) [PMID 16109380]; ERP44 (BioGRID) [PMID 25963833]; ESCO2 (BioGRID) [PMID 30100344]; ESR1 (IntAct/BioGRID) [PMID 23403292, 31527615, 33731348]; ESR2 (BioGRID) [PMID 29509190]; EZH2 (BioGRID) [PMID 27634302]; F2 (BIND) [PMID 7853394]; FAF1 (BioGRID) [PMID 28443643]; FANCA (BioGRID) [PMID 28215707]; FANCD2 (BioGRID) [PMID 23993743, 31180492]; FANCI (BioGRID) [PMID 25843623]; FBL (BioGRID) [PMID 25963833]; FBXO6 (BioGRID) [PMID 22268729]; FBXO7 (BioGRID) [PMID 27503909]; FBXW5 (BioGRID) [PMID 37689310]; FGF1 (BIND) [PMID 16109380]; FGFR4 (BIND) [PMID 16109380]; FHL1 (BioGRID) [PMID 24981860]; FKBP5 (IntAct/BioGRID) [PMID 22863883, 25036637]; FLNA (BioGRID) [PMID 25963833]; FLNB (BioGRID) [PMID 25963833]; FLNC (BioGRID) [PMID 25963833].
MCM5 interacts with FN1 (BioGRID) [PMID 19738201]; FOSB (BIND) [PMID 16109380]; FOXC1 (BioGRID) [PMID 34551306]; FOXD1 (BIND) [PMID 16109380]; FST (BIND) [PMID 16109380]; FUT3 (BIND) [PMID 16109380]; FZR1 (BioGRID) [PMID 33306668]; G3BP1 (BioGRID) [PMID 26777405]; GABARAPL1 (IntAct) [PMID 20562859]; GALNT10 (BIND) [PMID 16109380]; GAPDH (BioGRID) [PMID 25963833]; GDF15 (BIND) [PMID 16109380]; GINS1 (IntAct/BioGRID) [PMID 32769987, 33961781]; GINS4 (BioGRID) [PMID 26344197, 34195792]; GIPC1 (BIND) [PMID 16109380]; GLRX (BIND) [PMID 16109380]; GNB2 (BioGRID) [PMID 37689310]; GPI (BIND) [PMID 16109380]; GPRASP2 (BioGRID) [PMID 33961781]; GSPT1 (BioGRID) [PMID 26344197]; H1-1 (IntAct/BioGRID) [PMID 30021884]; H1-2 (BioGRID) [PMID 25963833]; H1-3 (BioGRID) [PMID 25963833]; H1-4 (BioGRID) [PMID 25963833]; H2AC1 (BioGRID) [PMID 25963833].
MCM5 interacts with H2AC11 (BioGRID) [PMID 25963833]; H2AC12 (BioGRID) [PMID 25963833]; H2AC13 (BioGRID) [PMID 25963833]; H2AC14 (BioGRID) [PMID 25963833]; H2AC15 (BioGRID) [PMID 25963833]; H2AC16 (BioGRID) [PMID 25963833]; H2AC17 (BioGRID) [PMID 25963833]; H2AC18 (BioGRID) [PMID 25963833]; H2AC19 (BioGRID) [PMID 25963833]; H2AC20 (BioGRID) [PMID 25963833, 33961781]; H2AC21 (BioGRID) [PMID 25963833]; H2AC25 (BioGRID) [PMID 25963833]; H2AC4 (BioGRID) [PMID 25963833]; H2AC6 (BioGRID) [PMID 25963833]; H2AC7 (BioGRID) [PMID 25963833]; H2AC8 (BioGRID) [PMID 25963833]; H2AJ (BioGRID) [PMID 25963833]; H2AX (BioGRID) [PMID 25963833, 33961781]; H2AZ1 (BioGRID) [PMID 25963833]; H2AZ2 (BioGRID) [PMID 25963833]; H2BC1 (BioGRID) [PMID 25963833]; H2BC10 (BioGRID) [PMID 25963833]; H2BC11 (BioGRID) [PMID 25963833]; H2BC12 (BioGRID) [PMID 25963833]; H2BC12L (BioGRID) [PMID 25963833].
MCM5 interacts with H2BC13 (BioGRID) [PMID 25963833]; H2BC14 (BioGRID) [PMID 25963833]; H2BC15 (BioGRID) [PMID 25963833]; H2BC17 (BioGRID) [PMID 25963833]; H2BC18 (BioGRID) [PMID 25963833]; H2BC19P (BioGRID) [PMID 25963833]; H2BC20P (BioGRID) [PMID 25963833]; H2BC21 (BioGRID) [PMID 25963833, 35271311]; H2BC26 (BioGRID) [PMID 25963833]; H2BC3 (BioGRID) [PMID 25963833]; H2BC4 (BioGRID) [PMID 25963833]; H2BC5 (BioGRID) [PMID 25963833]; H2BC6 (BioGRID) [PMID 25963833]; H2BC7 (BioGRID) [PMID 25963833]; H2BC8 (BioGRID) [PMID 25963833]; H2BC9 (BioGRID) [PMID 25963833]; H3-3A (BioGRID) [PMID 25963833]; H3-3B (BioGRID) [PMID 25963833]; H3-4 (BioGRID/HPRD) [PMID 8798650, 25963833]; H3-5 (BioGRID) [PMID 25963833]; H3-7 (BioGRID) [PMID 33961781]; H3C1 (BioGRID) [PMID 25963833, 26527279]; H3C10 (BioGRID) [PMID 25963833, 26527279]; H3C11 (BioGRID) [PMID 25963833, 26527279]; H3C12 (BioGRID) [PMID 25963833, 26527279].
MCM5 interacts with H3C13 (BioGRID) [PMID 25963833]; H3C14 (BioGRID) [PMID 25963833]; H3C15 (BioGRID) [PMID 25963833]; H3C2 (BioGRID) [PMID 25963833, 26527279]; H3C3 (BioGRID) [PMID 25963833, 26527279]; H3C4 (BioGRID) [PMID 25963833, 26527279]; H3C6 (BioGRID) [PMID 25963833, 26527279]; H3C7 (BioGRID) [PMID 25963833, 26527279]; H3C8 (BioGRID) [PMID 25963833, 26527279]; H4C1 (IntAct/BioGRID) [PMID 19862764, 25963833]; H4C11 (IntAct/BioGRID) [PMID 19862764, 25963833]; H4C12 (IntAct/BioGRID) [PMID 19862764, 25963833]; H4C13 (IntAct/BioGRID) [PMID 19862764, 25963833]; H4C14 (IntAct/BioGRID) [PMID 19862764, 25963833]; H4C15 (IntAct/BioGRID) [PMID 19862764, 25963833]; H4C16 (IntAct/BioGRID) [PMID 19862764, 25963833]; H4C2 (IntAct/BioGRID) [PMID 19862764, 25963833]; H4C3 (IntAct/BioGRID) [PMID 19862764, 25963833]; H4C4 (IntAct/BioGRID) [PMID 19862764, 25963833]; H4C5 (IntAct/BioGRID) [PMID 19862764, 25963833]; H4C6 (IntAct/BioGRID) [PMID 19862764, 25963833]; H4C8 (IntAct/BioGRID) [PMID 19862764, 25963833]; H4C9 (IntAct/BioGRID) [PMID 19862764, 25963833]; HAVCR1 (BIND) [PMID 16109380]; HDAC2 (BioGRID) [PMID 30737378].
MCM5 interacts with HDAC3 (BIND) [PMID 16109380]; HDAC5 (BioGRID) [PMID 21081666]; HDAC6 (BioGRID) [PMID 35676659]; HERC1 (BioGRID) [PMID 33961781]; HEXIM1 (BioGRID) [PMID 29845934]; HNRNPA1 (BioGRID) [PMID 25963833]; HNRNPA1L2 (BioGRID) [PMID 25963833]; HNRNPA2B1 (BioGRID) [PMID 25963833]; HNRNPA3 (BioGRID) [PMID 25963833]; HNRNPC (BioGRID) [PMID 25963833]; HNRNPCL1 (BioGRID) [PMID 25963833]; HNRNPR (IntAct/BioGRID) [PMID 20808282, 25963833]; HNRNPU (BioGRID) [PMID 22939629, 25963833]; HNRNPUL2 (BioGRID) [PMID 25963833]; HOOK3 (BioGRID) [PMID 28718761]; HOXA3 (BioGRID) [PMID 25963833]; HSD17B10 (IntAct/BioGRID) [PMID 29128334]; HSF2 (IntAct) [PMID 25036637]; HSP90AA1 (BioGRID) [PMID 22863883, 25963833]; HSP90AB1 (BioGRID) [PMID 22863883, 22939629, 25963833]; HSPA1A (IntAct/BioGRID) [PMID 20808282, 25963833, 32687490]; HSPA1B (IntAct/BioGRID) [PMID 20808282, 25963833, 32687490]; HSPA1L (BioGRID) [PMID 25963833]; HSPA2 (BioGRID) [PMID 25963833]; HSPA4L (BioGRID) [PMID 35831314].
MCM5 interacts with HSPA5 (HPRD) [PMID 16212417]; HSPA6 (BioGRID) [PMID 25963833]; HSPA7 (BioGRID) [PMID 25963833, 32687490]; HSPA8 (BioGRID) [PMID 25963833, 32687490]; HSPA9 (BioGRID) [PMID 25963833]; ICAM1 (BIND) [PMID 16109380]; IER2 (BIND) [PMID 16109380]; IFT52 (BioGRID) [PMID 33961781]; IGSF8 (BioGRID) [PMID 23463506]; IKBKG (BioGRID) [PMID 30254148]; IL11 (BIND) [PMID 16109380]; IL3 (BIND) [PMID 16109380]; IL4 (BIND) [PMID 16109380]; IL5 (BIND) [PMID 16109380]; IL9 (BIND) [PMID 16109380]; ILF2 (IntAct/BioGRID) [PMID 20808282, 25963833]; ILF3 (IntAct/BioGRID) [PMID 20808282, 25963833]; INSR (BIND) [PMID 16109380]; INTS14 (IntAct/BioGRID) [PMID 26496610]; IRF1 (BIND) [PMID 16109380]; ITGA4 (BioGRID) [PMID 22623428]; ITGB3BP (IntAct/BioGRID) [PMID 26496610]; JUN (IntAct) [PMID 25609649]; JUNB (BIND) [PMID 16109380]; JUND (BIND) [PMID 16109380].
MCM5 interacts with JUP (BioGRID) [PMID 25963833, 35831314]; KCNJ14 (BIND) [PMID 16109380]; KDM4A (IntAct) [PMID 23871696]; KIAA0232 (BioGRID) [PMID 33961781]; KIF14 (BioGRID) [PMID 31586073]; KIF20A (BioGRID) [PMID 31586073]; KIF2A (BioGRID) [PMID 35831314]; KLK3 (BIND) [PMID 16109380]; KPRP (BioGRID) [PMID 25963833]; KRT1 (HPRD) [PMID 16212417]; KRT18 (BioGRID) [PMID 25963833]; KRT19 (BioGRID) [PMID 25963833]; KRT2 (BioGRID) [PMID 25963833]; KRT9 (HPRD) [PMID 16212417]; KRTAP10-7 (IntAct/BioGRID) [PMID 25416956]; L1TD1 (IntAct) [PMID 25702638]; L3MBTL1 (IntAct/DIP/BioGRID) [PMID 21149733]; LAGE3 (BioGRID) [PMID 26344197]; LANCL1 (BioGRID) [PMID 25963833]; LARP1 (BioGRID) [PMID 35831314]; LENG1 (BIND) [PMID 16109380]; LENG8 (BIND) [PMID 16109380]; LENG9 (BIND) [PMID 16109380]; LGALS1 (BioGRID) [PMID 25963833]; LIG1 (BIND/BioGRID) [PMID 16109380, 35831314].
MCM5 interacts with LMNA (BioGRID) [PMID 24623722, 25963833]; LMNB1 (BioGRID) [PMID 35831314]; LMNB2 (BIND) [PMID 16109380]; LRRK2 (IntAct) [PMID 31046837]; MAB21L2 (IntAct/BioGRID) [PMID 30833792]; MAGED2 (BioGRID) [PMID 22863883]; MAP3K1 (BIND) [PMID 16109380]; MATR3 (BioGRID) [PMID 25963833]; MAX (BIND) [PMID 12808131]; MCC (IntAct) [PMID 17353931]; MCM2 (BIND/IntAct/DIP/BioGRID/HPRD) [PMID 8798650, 11248027, 12614612, 15232106, 15236977, 16899510 and 11 more]; MCM3 (BIND/IntAct/DIP/BioGRID/HPRD) [PMID 8798650, 11248027, 12364596, 12614612, 15232106, 15236977 and 18 more]; MCM4 (IntAct/DIP/BioGRID/HPRD) [PMID 8798650, 11248027, 16899510, 16902406, 20808282, 21149733 and 5 more]; MCM6 (IntAct/DIP/BioGRID/HPRD) [PMID 8798650, 11248027, 16899510, 16902406, 17296731, 20808282 and 6 more]; MCM7 (BIND/IntAct/DIP/BioGRID/HPRD) [PMID 8798650, 9099751, 11248027, 12614612, 15232106, 16899510 and 10 more]; MCM8 (BioGRID) [PMID 33961781]; MCM9 (BioGRID) [PMID 33961781]; MCMBP (IntAct/BioGRID) [PMID 17296731, 22540012, 24299456, 25036637, 26344197, 33961781 and 1 more]; MCPH1 (BioGRID) [PMID 29150431]; MDFI (IntAct/BioGRID/HPRD) [PMID 16189514]; MINDY3 (BioGRID) [PMID 26186194]; MKI67 (IntAct/BioGRID) [PMID 26949251]; MLEC (BioGRID) [PMID 25963833]; MLF1 (IntAct) [PMID 25036637]; MLF2 (IntAct) [PMID 25036637].
MCM5 interacts with MOB3C (BioGRID) [PMID 37536630]; MORF4L1 (IntAct) [PMID 20808282]; MORF4L2 (IntAct/BioGRID) [PMID 20808282, 35831314]; MRE11 (IntAct) [PMID 20808282]; MSX2 (BIND) [PMID 16109380]; MTMR4 (BioGRID) [PMID 28675297]; MYADM (BIND) [PMID 16109380]; MYBBP1A (BioGRID) [PMID 22939629]; MYC (BIND/BioGRID) [PMID 12808131, 29467282, 36424410]; MYH9 (BioGRID) [PMID 25963833]; MYO1C (BioGRID) [PMID 25963833]; NAE1 (BioGRID) [PMID 35831314]; NAGK (IntAct/BioGRID) [PMID 28514442, 33961781]; NAPA (IntAct) [PMID 28877994]; NAPG (IntAct) [PMID 28877994]; NAT10 (BioGRID) [PMID 25963833]; NCL (BioGRID) [PMID 25963833]; NDN (IntAct/BioGRID) [PMID 32529326]; NDUFA3 (BIND) [PMID 16109380]; NEDD8 (IntAct) [PMID 18274552]; NEK4 (IntAct/BioGRID) [PMID 25798074]; NEK9 (BioGRID) [PMID 22863883]; NES (BioGRID) [PMID 25963833]; NEUROG1 (BioGRID) [PMID 25963833]; NFKBIA (IntAct/DIP/BioGRID/HPRD) [PMID 14743216, 32912968].
MCM5 interacts with NOP2 (BioGRID) [PMID 25963833]; NOTCH1 (IntAct/BioGRID) [PMID 23022380]; NPM1 (BIND) [PMID 16109380]; NR2C2 (BioGRID) [PMID 30463901]; NR2F6 (BIND) [PMID 16109380]; NR3C1 (BioGRID) [PMID 28611094]; NTRK1 (BioGRID) [PMID 25921289]; NUDCD3 (IntAct) [PMID 25036637]; NUDT3 (IntAct/BioGRID) [PMID 21900206]; NUPR1 (BioGRID) [PMID 32780723]; OAZ1 (BIND) [PMID 16109380]; OBSL1 (BioGRID) [PMID 24711643]; ORC1 (BIND/IntAct/BioGRID/HPRD) [PMID 15232106]; ORC2 (IntAct/BioGRID/HPRD) [PMID 12614612, 20808282, 26344197]; ORC3 (BIND/IntAct/HPRD) [PMID 15232106]; ORC5 (BIND/IntAct/BioGRID/HPRD) [PMID 15232106]; ORC6 (BioGRID/HPRD) [PMID 12614612]; P4HA2 (BIND) [PMID 16109380]; PAGE4 (BioGRID) [PMID 32698014]; PAK4 (IntAct) [PMID 29100370]; PARP1 (BioGRID) [PMID 35271311]; PCBP1 (BioGRID) [PMID 27684187]; PCDHGA7 (BIND) [PMID 16109380]; PCNA (DIP) [PMID 21149733]; PDHA1 (BioGRID) [PMID 35831314].
MCM5 interacts with PDHB (BioGRID) [PMID 35831314]; PDLIM4 (BIND) [PMID 16109380]; PELP1 (BioGRID) [PMID 25963833]; PHB1 (BioGRID) [PMID 19377303, 27025967]; PHB2 (BioGRID) [PMID 25963833]; PHGDH (IntAct/BioGRID) [PMID 28877994, 36147463]; PHLDA3 (IntAct) [PMID 17353931]; PIH1D1 (BioGRID) [PMID 28515276]; PIN1 (BIND) [PMID 16109380]; PINK1 (BioGRID) [PMID 31300519]; PIP (BioGRID) [PMID 25963833]; PKM (BioGRID) [PMID 25963833]; PLEKHA2 (BioGRID) [PMID 19786618]; PLEKHA4 (BioGRID) [PMID 31091453]; PLEKHA7 (IntAct) [PMID 28877994]; PLEKHG1 (IntAct/BioGRID) [PMID 32203420]; PLK1 (BioGRID) [PMID 15654075]; PNKP (BIND/BioGRID) [PMID 15385968, 16109380]; POLA2 (BioGRID) [PMID 33961781]; POU4F3 (BIND) [PMID 16109380]; PPM1A (BioGRID) [PMID 35831314]; PPP1CA (BioGRID) [PMID 35831314]; PPP1R7 (BioGRID) [PMID 35831314]; PPP2R2B (IntAct) [PMID 19156129]; PPP3CA (BioGRID) [PMID 35831314].
MCM5 interacts with PRC1 (BioGRID) [PMID 31586073]; PRDX1 (BioGRID) [PMID 25963833]; PRKAB1 (IntAct) [PMID 17353931]; PRKAR1B (BioGRID) [PMID 33961781]; PRKD1 (IntAct/BioGRID) [PMID 31980649]; PRKDC (IntAct) [PMID 20808282]; PRKN (BioGRID) [PMID 35256949, 35509820]; PRMT1 (BioGRID) [PMID 34728620]; PRMT5 (BioGRID) [PMID 26344197]; PRPF8 (BioGRID) [PMID 25963833]; PSMA3 (BioGRID) [PMID 26344197]; PSMC4 (BIND) [PMID 16109380]; PSMD2 (IntAct) [PMID 25036637]; PSMD4 (BioGRID) [PMID 26344197]; PTEN (BioGRID) [PMID 31685992]; PTGES3L-AARSD1 (IntAct) [PMID 25036637]; PUS7 (BioGRID) [PMID 26344197]; PYGB (BioGRID) [PMID 25963833]; PYGL (BioGRID) [PMID 25963833]; PYGM (BioGRID) [PMID 33961781]; QPCTL (BIND) [PMID 16109380]; RAB11FIP1 (BioGRID) [PMID 35831314]; RABGGTB (BioGRID) [PMID 26186194]; RAD50 (BIND/IntAct/BioGRID) [PMID 16109380, 20808282]; RAF1 (IntAct/BioGRID) [PMID 32707033].
MCM5 interacts with RALA (IntAct/BioGRID) [PMID 26496610]; RBM39 (BioGRID) [PMID 28302793]; RBMX (BioGRID) [PMID 25963833, 35831314]; RBMXL1 (BioGRID) [PMID 25963833]; RBMXL2 (BioGRID) [PMID 25963833]; RBMXL3 (BioGRID) [PMID 25963833]; RBPMS (IntAct/BioGRID) [PMID 25416956]; RDH13 (BioGRID) [PMID 33961781]; RECQL4 (BioGRID) [PMID 19696745, 29229926]; RHOBTB3 (BIND) [PMID 16109380]; RHOF (BioGRID) [PMID 31871319]; RHOU (BioGRID) [PMID 31871319]; RICTOR (BioGRID) [PMID 33961781]; RNF2 (BioGRID) [PMID 24457600]; RPA1 (BioGRID) [PMID 20679368]; RPA2 (BioGRID/HPRD) [PMID 12614612, 20679368]; RPN1 (IntAct) [PMID 28877994]; RPRD1B (IntAct) [PMID 28877994]; RPS18 (BioGRID) [PMID 25963833]; RPS27A (BioGRID) [PMID 25963833]; RPS6KB1 (BioGRID) [PMID 35831314]; RPS9 (BIND) [PMID 16109380]; RPSA (IntAct/HPRD) [PMID 16212417, 28877994]; RRAGA (BioGRID) [PMID 35831314]; RRBP1 (IntAct) [PMID 28877994].
MCM5 interacts with RRP1B (IntAct) [PMID 20926688]; RSPRY1 (IntAct) [PMID 28877994]; RUVBL1 (IntAct) [PMID 20808282]; RUVBL2 (IntAct) [PMID 20808282]; S100A8 (BioGRID) [PMID 25963833]; S100A9 (BioGRID) [PMID 25963833]; SAFB (IntAct) [PMID 28877994]; SARS2 (BIND) [PMID 16109380]; SBSN (BioGRID) [PMID 25963833]; SDC4 (IntAct) [PMID 28877994]; SDHA (IntAct/BioGRID) [PMID 29128334]; SEC13 (IntAct) [PMID 28877994]; SEC23A (IntAct/HPRD) [PMID 16212417, 28877994]; SEC23B (IntAct) [PMID 28877994]; SEC24C (IntAct) [PMID 28877994]; SEC61B (HPRD) [PMID 16212417]; SEH1L (IntAct) [PMID 28877994]; SEMA7A (IntAct) [PMID 28877994]; SENP3 (BioGRID) [PMID 26511642]; SEPHS1 (IntAct) [PMID 28877994]; SEPTIN2 (IntAct) [PMID 28877994]; SEPTIN7 (IntAct) [PMID 28877994]; SERPINH1 (IntAct) [PMID 28877994]; SET (IntAct) [PMID 28877994]; SETD1A (IntAct) [PMID 28877994].
MCM5 interacts with SF1 (IntAct) [PMID 28877994]; SF3A1 (BioGRID) [PMID 24981860, 26344197]; SF3A3 (BioGRID) [PMID 24981860, 26344197]; SF3B1 (BioGRID) [PMID 24981860, 25963833, 26344197]; SF3B3 (BioGRID) [PMID 25963833]; SFPQ (IntAct/BioGRID) [PMID 25963833, 28877994]; SGF29 (IntAct) [PMID 28877994]; SGTA (IntAct) [PMID 28877994]; SH3GL1 (IntAct) [PMID 28877994]; SH3KBP1 (IntAct/BioGRID) [PMID 19531213, 28877994]; SHKBP1 (IntAct) [PMID 28877994]; SIGLEC12 (BIND) [PMID 16109380]; SIPA1L3 (IntAct) [PMID 28877994]; SIRT6 (BioGRID) [PMID 34244565]; SIRT7 (BioGRID) [PMID 22586326]; SLBP (IntAct) [PMID 28877994]; SLC22A4 (BIND) [PMID 16109380]; SLC22A5 (BIND) [PMID 16109380]; SLC25A5 (BioGRID) [PMID 25963833]; SLFN11 (BioGRID) [PMID 33536335]; SMN1 (IntAct) [PMID 28877994]; SMN2 (IntAct) [PMID 28877994]; SMTN (IntAct) [PMID 28877994]; SNAI1 (BioGRID) [PMID 29331416]; SNCA (IntAct/BioGRID) [PMID 26496610, 36634849].
MCM5 interacts with SNRNP200 (BioGRID) [PMID 25963833]; SNRNP27 (BioGRID) [PMID 25963833]; SNRNP70 (IntAct) [PMID 28877994]; SNRPA (BIND) [PMID 16109380]; SNRPD2 (BIND) [PMID 16109380]; SNW1 (IntAct) [PMID 28877994]; SNX27 (BioGRID) [PMID 34315543]; SNX9 (IntAct) [PMID 28877994]; SOD1 (IntAct/BioGRID) [PMID 29128334]; SORBS1 (IntAct) [PMID 28877994]; SORBS2 (IntAct) [PMID 28877994]; SPINT1 (IntAct) [PMID 28877994]; SPRTN (BioGRID) [PMID 33567341]; SPTAN1 (IntAct/BioGRID) [PMID 28877994, 35831314]; SPTBN1 (IntAct/BioGRID) [PMID 26344197, 28877994, 35831314]; SPTBN4 (BIND) [PMID 16109380]; SQSTM1 (IntAct) [PMID 28877994]; SRC (IntAct) [PMID 28877994]; SRRM2 (IntAct) [PMID 28877994]; SRRT (IntAct) [PMID 28877994]; SRSF10 (BioGRID) [PMID 34316707]; SSR1 (IntAct) [PMID 28877994]; SSRP1 (IntAct/BioGRID/HPRD) [PMID 16902406, 21055985]; STAT1 (BioGRID/HPRD) [PMID 9843502, 11248027]; STAU1 (BioGRID) [PMID 30948266].
MCM5 interacts with STIP1 (BioGRID) [PMID 33239621]; STK32C (BioGRID) [PMID 26186194]; STOML2 (IntAct) [PMID 28877994]; STON2 (IntAct) [PMID 28877994]; STUB1 (IntAct) [PMID 25036637]; SYNCRIP (IntAct/BioGRID) [PMID 20808282, 25963833]; TAF1 (BIND) [PMID 12808131]; TAF7 (BIND) [PMID 16109380]; TARBP2 (BioGRID) [PMID 33961781]; TBC1D17 (BIND) [PMID 16109380]; TBXA2R (BIND) [PMID 16109380]; TCEA1 (BioGRID) [PMID 10454562]; TCF7 (BIND) [PMID 16109380]; TFPT (BIND) [PMID 16109380]; TGFB1 (BIND) [PMID 16109380]; TGM2 (HPRD) [PMID 16212417]; TGM3 (BioGRID) [PMID 25963833]; THRAP3 (BioGRID) [PMID 25963833]; TIMELESS (BioGRID) [PMID 21573113]; TMPO (BioGRID) [PMID 28902428]; TONSL (BioGRID) [PMID 21055985]; TOP1 (BioGRID) [PMID 25963833]; TOP1MT (BioGRID) [PMID 25963833]; TOP2A (BioGRID) [PMID 25963833, 33961781]; TOP3B (BioGRID) [PMID 35748872].
MCM5 interacts with TP53 (BioGRID) [PMID 32807901]; TRAIP (BioGRID) [PMID 27462463]; TRDN (HPRD) [PMID 12614612]; TRIM14 (BioGRID) [PMID 29053956]; TRIM28 (BioGRID/HPRD) [PMID 16212417, 29955894]; TRIM67 (BioGRID) [PMID 36215168]; TSEN34 (BIND) [PMID 16109380]; TTYH1 (BIND) [PMID 16109380]; TUBB (BioGRID) [PMID 25963833]; TUBB2A (BioGRID) [PMID 25963833]; TUBB2B (BioGRID) [PMID 25963833]; TUBB3 (BioGRID) [PMID 25963833]; TUBB4A (BioGRID) [PMID 25963833]; TUBB4B (BioGRID) [PMID 25963833]; U2AF1 (BioGRID) [PMID 22939629]; U2SURP (BioGRID) [PMID 24981860]; UBA52 (BioGRID) [PMID 25963833]; UBB (BioGRID) [PMID 25963833]; UBBP4 (BioGRID) [PMID 25963833]; UBC (BioGRID) [PMID 25963833]; UBE2M (BioGRID) [PMID 28581483]; UBE2O (BioGRID) [PMID 36273042]; UBQLN2 (BioGRID) [PMID 30442662]; UFL1 (BioGRID) [PMID 32807901]; USP11 (BioGRID) [PMID 33567341].
MCM5 interacts with USP15 (BioGRID) [PMID 33378683]; USP48 (BioGRID) [PMID 35831314]; USP7 (IntAct/BioGRID) [PMID 19615732]; VCAM1 (IntAct/BioGRID) [PMID 19738201, 22623428]; VIM (BioGRID) [PMID 25963833]; VIRMA (BioGRID) [PMID 29507755]; WDR36 (BioGRID) [PMID 25963833]; WDR41 (BioGRID) [PMID 33961781]; WDR62 (BioGRID) [PMID 33961781]; WDR76 (BioGRID) [PMID 31353912]; XAB2 (BIND) [PMID 16109380]; YBX1 (IntAct/BioGRID) [PMID 25497084, 26343856]; YWHAG (HPRD) [PMID 15324660]; ZBTB38 (BioGRID) [PMID 29490077]; ZNF302 (BIND) [PMID 16109380]; ZNF366 (BIND) [PMID 16109380]; ZNF610 (BIND) [PMID 16109380]; ZNF613 (BIND) [PMID 16109380]; ZNF880 (BIND) [PMID 16109380]; ZRANB1 (BioGRID) [PMID 35944360].
MCM5 is in a complex with MCM2 (IntAct/CORUM) [PMID 8798650, 14681455, 15108800, 15928711]; MCM3 (IntAct/CORUM) [PMID 8798650, 14681455, 15108800, 15928711]; MCM4 (IntAct/CORUM) [PMID 8798650, 14681455, 15108800, 15928711]; MCM6 (IntAct/CORUM) [PMID 8798650, 14681455, 15108800, 15928711]; MCM7 (IntAct/CORUM) [PMID 8798650, 14681455, 15108800, 15928711].